Organism: Homo sapiens
Source: Harmonizome dataset CTD Gene-Chemical Interactions
Set type: chemical
Association: gene-chemical associations by manual literature curation
Measurement: association by literature curation

Genes (108):
ADA, ADRA1A, ADRA1B, ADRA1D, ADRA2A, ADRA2B, ADRA2C, ADRB1, ADRB2, ADRB3, AGT, AGTR2, AKT1, AQP2, ATP2A2, BAX, BCL2, C5AR2, CALCA, CASP12, CASP2, CASP3, CASP6, CASP7, CASP8,
CASP9, CAT, CCL3, CCL5, COMT, CRH, CRHR1, CXCL8, CYCS, DBH, DDIT3, DRD1, DRD2, EDN1, EDN3, EDNRA, EDNRB, EGF, EGFR, ELK1, EPO, FGF1, FN1, FOXO3, G6PD,
GK, GNAS, HDC, HSPA5, HTR2B, IGF1, IL1B, IL6, JUN, KCNMA1, LHB, MAOA, MAPK1, MAPK10, MAPK3, MAPK8, MAPK9, MMP2, MMP9, NFKB1, NGF, NOS2, NPPB, NPY, NTF3,
ODC1, OPRD1, OPRK1, OPRM1, PGD, PLCB1, PLCB3, PLCD1, PLCG1, PTGS2, RELA, S100A8, S100A9, S100B, SERPINH1, SHC1, SLC12A1, SLC14A2, SLC18A1, SLC18A2, SLC6A2, SLC6A3, SLC6A4, SLC8A1, SOD2,
SULT1A3, TAAR1, TBXA2R, TGFB2, TH, TNF, USF1, XBP1

Set: Norepinephrine
Link: http://ctdbase.org/detail.go?type=chem&acc=D009638
